Organism: Mus musculus
Source: Enrichr library MGI Mammalian Phenotype Level 4 2024
Set type: genes associated with a phenotype
Resource: http://www.informatics.jax.org/

Genes (396):
Galc, Ndufa10, Bola1, Mllt6, Aldob, Zbtb45, Tnks, Slc38a10, Ifnb1, Klhl9, Smpd3, Mc3r, Ppard, Bmp7, Nell1, Prkar1a, Bdkrb2, Slc47a1, ZNF160, Slc30a5, Ppp4r3b, Herc1, Ccn2, Atp6v0b, Ncoa1,
Sh3bp2, Farsa, Dmp1, Dyrk1b, Rhbdf1, Gas7, Eya3, Zfp746, Fundc1, Clvs1, Dnd1, Gnptab, Nhlh2, Hook3, Spata22, Rbpms2, Inpp5d, Cers5, Etv6, Itch, Msx2, Bach2, Gsg1l, Grm1, Hkdc1,
Phex, Notch2, GULOP, Aldh2, Mecom, Jak1, Jade2, Adgrd1, Tcf7, Lrp6, Fosl2, Bmp5, Bbs5, Acsl5, KIAA0825, Tbl1xr1, Wwox, Myc, Sparc, Gabrg2, Pls3, Wnt10b, Aldh3b1, Fto, Mfap2,
Enam, Clec2d, Igf2, Tmem178, Slc3a1, Pkd1, Pkp4, Lmod3, Ube3c, Lbr, Pex2, Ostm1, Tram2, Adipoq, Camk1d, Ercc2, Minar2, Alpl, Chd2, Fdxacb1, Fblim1, Foxk2, Vdr, Flnb, Slc40a1,
Rps6ka3, Fzd9, Postn, Idh2, Alg13, Prmt3, Prdm14, Rab28, Sox21, Cep19, Kbtbd8, Trps1, Klf10, Rnf169, Atp6v0a4, Lyn, Fhl2, Dnase2b, Ap1g2, Dguok, Lin28a, Casr, Fgf23, Ikzf5, Efemp1,
Spry2, Elk4, Kcnn1, Usp53, Pter, Prss50, Prkab1, Gprc6a, Kiss1r, Kcnc3, Nlrp3, Id1, Kctd1, Firrm, Lrp5, Kl, Ttc39c, Syn3, Prlr, Pyy, Med10, Adarb2, Serinc3, Lrig1, Pip4k2b,
Rwdd2a, Mgp, Wdr45, Agl, Eif4g2, Pink1, Lmna, Cyp17a1, Mplkip, Nucb1, Hdac8, Rbm45, Crispld2, Foxo3, Tnfsf11, Rbpj, Sdsl, Dapl1, Uhrf2, Nr1h4, Cldn18, Atp8b1, Nos3, Fancl, P3h1,
Rnf10, Apobec2, Letmd1, Eef1b2, Slc5a5, Bcap29, Tacr3, Gja1, Fgr, Ube2d3, Aptx, Chad, Cul7, Kcne1, Fshr, Gna11, Sh3gl2, Slc9a4, Ercc1, Prss2, Otp, Rassf2, Pkd2l2, Tnfaip1, Syce2,
Nedd4, Dpp8, Ythdc2, Srpk3, Ackr5, Crh, Smn1, Ttc28, Pthlh, Mybph, Mccc2, Abcb4, Fgfr3, INS, Zfp260, Clic5, Tnrc6b, Col2a1, Lamc2, Cbr3, Cgrrf1, Slc12a1, Mrps22, Hnf1a, Dock2,
Iapp, Slc30a7, Pappa, Septin5, Umod, Ppp2r2a, Rrbp1, Cdo1, Mrpl58, Dll1, Tardbp, Tnfrsf11b, Baz2b, Sirt6, Tox, Notch3, Ifnar1, Enpp1, Tmem163, Thra, Lyz1, Slc29a1, G2e3, Tut4, Txnip,
Slc39a14, Park7, Ghrhr, Rabl2, Cisd2, Eif4g1, Pycr2, Il2ra, Dnase1l2, Fst, Prl3d1, Nbea, Myh1, Clpp, Catsperz, Duox2, Pebp1, Bcorl1, U2surp, Slc20a2, Stag3, Irf9, Mmp2, Tspan13, Lifr,
Enpp4, Col1a1, Phospho1, Arhgef4, Mogs, Cd40, Msh5, Akap7, Ndrg1, Satb2, Syce1, Qrfpr, Brpf1, Aspa, Iqsec3, Cxcl1, Sms, Mcph1, Zfp593, Liat1, Abcd3, Ighm, Adnp2, Mmaa, Mmp14,
Hells, Nherf1, Il6, Cyp27b1, Fbn1, Ube2j1, Kti12, Arhgap1, Gpr61, Trip13, Kitl, Arsk, Kash5, Mgat2, Esrp1, Cep135, Atf4, Fosb, Mavs, Pepd, Usp1, Zdhhc13, Fam20c, Gse1, Rgn,
Adam32, Ptpn6, Parvb, Ydjc, Degs1, Smoc2, Camsap3, Iqgap1, Adgrf5, Creb3l1, Casp3, Cd68, Tmod2, Krtap17-1, Pfkfb3, Dkk2, Odad3, Duoxa2, Lpar1, Wee2, Ghrh, Irs1, Lrrn3, Ferry3, Pbx3,
Snx10, Acp2, Trp53, Slc10a7, Col1a2, Ptchd1, Slc25a39, Myo6, Arl4d, Abcc10, Rab3ip, Aktip, Pxylp1, Gnas, Trib1, Cnot3, Dgki, Il11, Bbx, AU040320, Nsun2, Chsy1, Runx3, Sh3pxd2b, Tmem72,
Ncald, Egr1, C14ORF39, Lepr, Cd40lg, Dhx40, Smad3, Aplp2, Ces5a, Bicral, Ppib, Scube3, Tars3, Myo1d, Sec63, Ewsr1, Tenm4, Tex38, Negr1, Ebf2, Aqp1

Gene list: Decreased Bone Mineral Density MP:0000063
